Organism: Homo sapiens
Source: Harmonizome dataset GeneRIF Biological Term Annotations
Set type: biological term
Association: gene-biological term associations from literature-supported statements describing functions of genes
Measurement: association by literature curation

Genes (121):
ABL1 ACTB AGO2 AMACR AR BLNK BMP6 BSG CALCA CASP12 CCL2 CCND1 CD44 CHI3L1 CLU CRISP2 CRP CTIF CTNNB1 CYP19A1 DCP2 DCPS DLGAP5 DYNC1H1 EBAG9
EDN1 EIF4E EIF4E2 EIF4EBP1 EIF4G1 EPCAM EPOR ERBB2 EXT1 FAS FEN1 FGG FLOT1 FRS2 FSHR GBP1 GLIPR1 GSTM1 HAVCR2 HBB HDAC8 HRAS HSPB1 IL10 IL12B
IL6 INS ISG15 KCNK1 KCNK4 KDR KLK11 LIPF LMNA LNPEP LTF LYN MAP2K5 MAPK14 MBL2 MDM2 MET MIF MIR375 MME MMP13 MMP9 MUC1 NCBP1 NCBP2
NFE2L2 NOS3 NUDT16 OGG1 P4HA1 PABPC1 PARN PCDH11Y PCGEM1 PCSK6 PIM1 PLA2G7 PLAU PLAUR PLIN2 PML PROCR PTEN RANBP2 RBM8A RGS5 RHO RNGTT RNMT RUNX2
S100A4 S100A7 SFTPC SFTPD SLBP SOD1 SORBS1 SPIRE1 SRC SRF SULT2A1 TAS2R1 TCF7L2 TGS1 THBS1 TNFRSF11B TNPO1 TPM2 TPM3 VCL WNT5A

Set: cap
